microRNA set: RP11-281O15.5
Species: Homo sapiens
Database: miEAA, NPInter mature

microRNAs (4):
- hsa-miR-199a-5p
- hsa-miR-199b-5p
- hsa-miR-218-1-3p
- hsa-miR-3129-5p
